Organism: Bos taurus
Source: Gene Ontology annotations
Aspect: biological process
Evidence codes: IEA electronic annotation

Genes annotated directly (1):
- FGF10 (fibroblast growth factor 10): involved in, IEA

GO term: urothelial cell proliferation
The multiplication or reproduction of urothelial cells, resulting in the expansion of a cell population. Urothelial cells make up a layer of transitional epithelium in the wall of the bladder, ureter, and renal pelvis, external to the lamina propria.
Identifier: GO:0050674
Parent terms: is a epithelial cell proliferation
